Gene list: H3K79me2_keratinocyte_hg19_1 (part 1 of 2)
Species: Homo sapiens
Database: Harmonizome dataset ENCODE Histone Modification Site Profiles
Set type: histone modification site profile
Association: gene-histone modification site profile associations by modification of histone near gene in cell line
Measurement: histone DNA-binding by ChIP-seq

Genes (3539):
A2ML1, AAAS, AADAT, AARS2, ABCA15P, ABCA7, ABCB8, ABCC3, ABCC5, ABHD11, ABHD14A, ABHD14A-ACY1, ABHD14B, ABHD18, ABHD4, ABHD6, ABHD8, ABITRAM, ABLIM3, ABRAXAS1, ABT1, ACAA2, ACACA, ACAD10, ACAD11,
ACAD8, ACBD5, ACD, ACOT2, ACOT8, ACOX1, ACOX3, ACP2, ACP6, ACTG1, ACTN3, ACTR10, ACTR3B, ACTR5, ACTR6, ACTR8, ACVR2B, ACY1, ACYP1, ADA, ADAM8, ADAMTS1, ADAMTS13, ADAMTS15, ADAT1,
ADAT2, ADCK1, ADCK2, ADCK5, ADCY6, ADGRE5, ADHFE1, ADI1, ADPRM, AFAP1L1, AFG1L, AFG2A, AFMID, AGA, AGBL3, AGBL5, AGFG2, AGGF1, AGL, AGO1, AGO4, AGPAT1, AHCY, AHI1, AHI1-DT,
AHNAK2, AHSA1, AHSA2P, AIP, AK1, AK9, AKR1A1, AKR7A2, AKT1S1, AKTIP, ALAD, ALAS1, ALDH16A1, ALDH1B1, ALDH2, ALDH3A2, ALDH6A1, ALDOA, ALG1, ALG10, ALG10B, ALG11, ALG12, ALG13, ALG14,
ALG2, ALG3, ALG5, ALG6, ALG8, ALG9, ALKBH2, ALKBH3, ALKBH4, ALKBH6, ALKBH8, ALPK1, AMACR, AMDHD2, AMIGO2, AMN1, AMZ2, ANAPC1, ANAPC2, ANGPTL7, ANKAR, ANKEF1, ANKMY1, ANKRA2, ANKRD13D,
ANKRD18B, ANKRD26, ANKRD34A, ANKRD36B, ANKRD36BP1, ANKRD39, ANKRD42, ANKRD49, ANKRD6, ANKRD65, ANKZF1, ANXA2R, ANXA6, ANXA8L1, AP1M2, AP1S1, AP1S2, AP4B1, AP4E1, AP5S1, APBA3, APBB3, APEH, APEX1, APLF,
APLN, APOBEC3F, APOL6, APOLD1, APPL1, AQP3, ARAP3, AREG, ARF5, ARFGAP2, ARGFXP2, ARHGAP1, ARHGAP11A, ARHGAP27, ARHGAP31, ARHGAP42, ARHGDIA, ARHGEF10L, ARHGEF19, ARHGEF3, ARHGEF37, ARHGEF5, ARID5A, ARK2C, ARL1,
ARL2, ARL2-SNX15, ARL2BP, ARL3, ARL4D, ARL6, ARL6IP4, ARMC2, ARMC5, ARMC7, ARMC9, ARMCX1, ARMCX3, ARMCX6, ARMH3, ARRDC2, ARSA, ARTN, ARV1, ASAH2B, ASB16-AS1, ASB8, ASF1B, ASH2L, ASL,
ASPHD2, ASTE1, ATAD3A, ATAD5, ATF6B, ATF7IP2, ATG10, ATG16L2, ATG2A, ATG2B, ATG3, ATG4D, ATG9A, ATOSA, ATP13A2, ATP1A1-AS1, ATP23, ATP5F1D, ATP5F1E, ATP5MC1, ATP5MC2, ATP5ME, ATP5PB, ATP5PD, ATP5PF,
ATP6AP1, ATP6V0A1, ATP6V0A2, ATPAF1, ATPAF2, ATRAID, ATXN7L2, ATXN7L3, AUP1, AURKAIP1, B3GNT8, B4GALT2, B4GALT3, B4GALT7, B9D1, B9D2, BABAM1, BACE1, BAD, BAG1, BAHCC1, BANF1, BAP1, BAX, BBLN,
BBS1, BBS10, BBS12, BBS5, BBS7, BBS9, BCAS4, BCAT2, BCDIN3D, BCKDHA, BCKDHB, BCL2L12, BCL3, BCL7C, BDH2, BEND3, BEND6, BEX3, BICD1, BIK, BIRC5, BIVM-ERCC5, BLM, BLOC1S1, BLOC1S1-RDH5,
BLOC1S4, BLOC1S5, BLOC1S5-TXNDC5, BLTP3A, BNC2, BNIP1, BOC, BOLA1, BOLA3, BOLA3-DT, BORCS5, BORCS6, BORCS8, BORCS8-MEF2B, BPNT1, BRAP, BRAT1, BRCA1, BRCA2, BRCC3, BRD8, BRF2, BRI3BP, BRIP1, BRME1,
BRMS1, BRMS1L, BRPF3, BSCL2, BTD, BTF3L4, BTN2A2, BTN2A3P, BTN3A2, BTRC, BUD23, C10orf88, C10orf95, C11orf68, C12orf57, C14orf93, C15orf40, C17orf75, C18ORF21, C18orf32, C18orf54, C19orf25, C19orf33, C19orf44, C19orf47,
C1GALT1C1, C1orf210, C1orf50, C1RL, C1RL-AS1, C2CD2L, C2CD5, C2orf42, C2orf76, C3orf18, C4orf36, C4orf46, C5orf34, C6orf89, C7orf25, C8orf33, C9orf43, C9orf72, C9orf78, CA13, CAB39L, CACFD1, CACHD1, CAGE1, CALCOCO1,
CALR3, CAMKMT, CAMSAP3, CAMTA2, CAPN10, CAPNS1, CAPNS2, CARD11, CARF, CASP10, CASP6, CASTOR1, CAVIN3, CBFA2T2, CBR1, CBX3, CBX4, CBX6, CBY1, CC2D1A, CC2D2B, CCDC121, CCDC122, CCDC124, CCDC126,
CCDC127, CCDC134, CCDC138, CCDC142, CCDC15, CCDC159, CCDC163, CCDC167, CCDC180, CCDC22, CCDC25, CCDC28A, CCDC34, CCDC51, CCDC57, CCDC59, CCDC61, CCDC7, CCDC8, CCDC80, CCDC82, CCDC87, CCN1, CCN2, CCNDBP1,
CCNE2, CCNL2, CCP110, CCPG1, CCS, CCT6A2P, CCT6A3P, CCT6B, CCZ1, CCZ1B, CD320, CD40, CD55, CD63, CD99P1, CDAN1, CDC14A, CDC42SE1, CDC6, CDCA2, CDCA3, CDCA8, CDHR2, CDIPT, CDK11A,
CDK11B, CDK19, CDK2, CDK4, CDK5RAP3, CDKL3, CDKN2A, CDKN2AIP, CDKN2B-AS1, CDKN2D, CDKN3, CDPF1, CDR2L, CDYL2, CEBPD, CENPB, CENPE, CENPH, CENPI, CENPK, CENPM, CENPP, CENPQ, CENPS, CENPS-CORT,
CEP104, CEP131, CEP135, CEP15, CEP162, CEP170, CEP250, CEP41, CEP57, CEP68, CEP76, CEP78, CEP97, CERK, CERS5, CETN4P, CFAP119, CFAP20DC, CFAP210, CFAP251, CFAP298, CFAP36, CFAP52, CFAP68, CFL2,
CFLAR-AS1, CGAS, CGN, CHCHD5, CHD3, CHD8, CHEK1, CHFR, CHKA, CHKB, CHKB-CPT1B, CHLSN, CHML, CHMP1A, CHMP4A, CHMP5, CHMP6, CHPT1, CHRNA5, CHRNB1, CHST12, CHTF18, CHTF8, CIAO3, CIBAR1,
CIBAR1-DT, CIDEB, CIDECP1, CISD1, CISD3, CISH, CIT, CITED2, CITED4, CKLF, CKLF-CMTM1, CLBA1, CLCN5, CLDN4, CLN3, CLPP, CLTCL1, CLUHP3, CMC4, CNKSR1, CNKSR3, CNNM2, CNNM3, CNPPD1, CNPY2,
CNPY4, CNTD1, CNTROB, COA3, COA4, COA5, COG1, COG6, COG7, COL13A1, COL22A1, COL5A1, COLGALT1, COMMD1, COMMD10, COMMD3, COMMD3-BMI1, COMMD4, COMMD7, COMMD9, COPE, COPRS, COPS6, COPS7A, COQ3,
COQ4, COQ5, COQ6, COQ7, CORO1B, CORO6, COX11, COX17, COX5B, COX6B1, COX7A1, COX7C, CPA6, CPD, CPLANE1, CPNE2, CPNE3, CPOX, CPPED1, CPS1, CPT1B, CPT2, CRB3, CREB3L4, CREBRF,
CREG1, CRELD1, CRELD2, CRIPT, CRNDE, CROCC, CROCCP3, CROT, CRTC1, CRTC2, CRYBG2, CRYL1, CRYM, CSAD, CST3, CSTB, CSTF2, CSTF2T, CSTPP1, CTBS, CTDNEP1, CTNS, CTPS2, CTR9, CTSD,
CTSL, CTSV, CTU2, CUEDC2, CUL9, CWC15, CXCL1, CXCL2, CXCL3, CXCR1, CYB561, CYB561A3, CYB561D1, CYB5D2, CYBC1, CYP27B1, CYP2J2, CYP2R1, CYP2S1, CYP39A1, CYP4V2, CYYR1, CZIB, DAZAP2, DBF4B,
DBI, DBNDD2, DCAF1, DCAF11, DCAF13, DCAF15, DCLRE1B, DCP1B, DCPS, DCTN3, DCXR, DDA1, DDAH1, DDAH2, DDI2, DDIT3, DDIT4, DDRGK1, DDX12P, DDX19A, DDX28, DDX3X, DDX49, DDX51, DDX54,
DDX56, DDX59, DDX60, DDX60L, DECR2, DELE1, DEMA1, DENND10, DENND10P1, DENND3, DEPDC5, DERA, DFFB, DGCR6L, DGKE, DGKQ, DGLUCY, DHCR7, DHDDS, DHFR, DHODH, DHPS, DHRS1, DHRS13, DHRS4,
DHRS4-AS1, DHTKD1, DHX30, DHX38, DHX40, DIMT1, DIP2C, DKK1, DLAT, DLK2, DMAC1, DMAC2, DMAC2L, DMAP1, DMWD, DNA2, DNAI7, DNAJB11, DNAJB2, DNAJB9, DNAJC27, DNAJC27-AS1, DNAJC30, DNAJC4, DNAJC9,
DNAJC9-AS1, DNAL1, DNAL4, DNASE1L1, DND1, DNLZ, DNPEP, DNPH1, DNTTIP1, DOK4, DOLK, DOP1B, DORIP1, DPCD, DPH1, DPH2, DPH3, DPH6, DPP3, DPRXP4, DPY19L3, DPY30, DPYD, DRAM1, DRAP1,
DRC10, DRC4, DRC9, DRG2, DSCAM, DSCC1, DSN1, DTD2, DTWD2, DTX2P1-UPK3BP1-PMS2P11, DTX3L, DTYMK, DUOX1, DUOXA1, DUS1L, DUS2, DUSP1, DUSP18, DUSP23, DUSP7, DVL2, DXO, DYNC2I2, DYNC2LI1, DYNLL1,
DYNLT2, DYNLT2B, DYNLT3, DYRK1B, DYRK3, E2F4, E2F5, E2F8, EAPP, ECE2, ECHDC2, ECHDC3, ECHS1, ECI1, ECI2, ECM1, ECSIT, ECT2, EDF1, EEF1AKMT2, EEF2KMT, EEPD1, EFCAB6, EFCAB7, EFHC1,
EFL1, EFNA4, EFS, EGR1, EHBP1L1, EID1, EID2, EID2B, EIF1, EIF1AD, EIF1B, EIF2B3, EIF2D, EIF3CL, EIF3G, EIF3I, EIF3K, EIF4E2, ELAC1, ELL3, ELMO3, ELMOD2, ELMOD3, ELOA, ELP1,
ELP2, ELP5, EMC10, EMC3, EMC6, EME2, EMG1, EMP3, EMX2OS, ENDOG, ENDOV, ENGASE, ENKUR, ENOX2, ENSA, ENTREP3, EOLA1, EOLA2, EP400P1, EPB41, EPB41L4A-AS1, EPCAM, EPG5, EPHA4, EPM2AIP1,
EPS8L2, EPSTI1, ERAP2, ERBB3, ERCC2, ERCC3, ERCC4, ERGIC3, ERI2, ERLIN2, ERMAP, ERMARD, ERMP1, ERVK13-1, ERVMER34-1, ESCO2, ESF1, ESPL1, ESR2, ESRRA, ESYT1, ETF1, ETFB, ETFDH, ETFRF1,
EVI5L, EVPL, EXD3, EXO1, EXO5, EXOC3L1, EXOC7, EXOG, EXOSC10, EXOSC5, EXTL2, EZH1, F3, FAABTP, FAAP100, FABP5, FADS1, FAH, FAHD1, FAHD2A, FAM111A, FAM111B, FAM117B, FAM151B, FAM156A,
FAM161B, FAM174C, FAM177A1, FAM185A, FAM193A, FAM216A, FAM218A, FAM219B, FAM220A, FAM229B, FAM234A, FAM3A, FAM50A, FAM50B, FAM76A, FAM76B, FAM86DP, FAM86HP, FAM8A1, FANCB, FANCD2, FANCE, FAP, FBLN1, FBRS,
FBXL12, FBXL2, FBXL20, FBXL6, FBXL8, FBXO17, FBXO2, FBXO21, FBXO32, FBXO41, FBXO44, FBXO48, FBXW9, FCHSD2, FCSK, FDX2, FDXACB1, FDXR, FECH, FERMT3, FERRY3, FGF11, FGF5, FGFBP1, FHDC1,
FHOD1, FICD, FIG4, FIGNL1, FIRRM, FIS1, FITM2, FIZ1, FKBP15, FKBP3, FKBP8, FKTN, FLJ30679, FLOT2, FLYWCH1, FLYWCH2, FMR1-AS1, FN1, FN3KRP, FOS, FOSB, FOXD2, FOXM1, FOXN3, FOXP4,
FOXQ1, FOXRED1, FPGT, FPGT-TNNI3K, FRA10AC1, FRAS1, FRG1BP, FRRS1, FRS3, FSAF1, FSIP1, FST, FSTL3, FTH1, FTL, FUBP1, FUCA2, FZD1, FZD10, FZD2, FZD7, FZD8, G0S2, GABARAPL1, GABPA,
GABPB2, GADD45B, GALNS, GALNT10, GALNT11, GALNT5, GALT, GAPDH, GARIN5A, GARRE1, GAS5, GATAD1, GATB, GBA1, GBA1LP, GBP3, GCA, GCAT, GCC2, GCDH, GCFC2, GCNT2, GDAP2, GDF11, GEM,
GEMIN2, GEMIN6, GEMIN8, GEN1, GET1, GET3, GFER, GFOD3P, GGA3, GGCX, GGH, GGN, GID4, GIGYF1, GINS1, GINS2, GINS3, GINS4, GJB4, GJB7, GK5, GLA, GLI4, GLMN, GLMP,
GLTPD2, GLUD1, GLYCTK, GMCL1, GMEB1, GMIP, GMPPA, GMPPB, GNAL, GNAS-AS1, GNG3, GNPAT, GNPDA1, GNRHR2, GNS, GOLGA1, GOLGA8A, GOLPH3L, GOLT1B, GON7, GOSR1, GP6, GPAA1, GPALPP1, GPAM,
GPAT3, GPATCH1, GPATCH11, GPATCH3, GPHRA, GPHRB, GPKOW, GPN2, GPN3, GPR108, GPR135, GPR137, GPR137B, GPR146, GPR155, GPRASP3, GPRIN1, GPS1, GPS2, GPX1, GPX3, GPX8, GRAMD4, GRHL3, GRIPAP1,
GRTP1, GSPT2, GSTA4, GSTCD, GSTK1, GSTP1, GSTT1, GSTZ1, GTF2F1, GTF2H1, GTF2H2C, GTF2H2C_2, GTF2H5, GTF3A, GTF3C1, GTF3C3, GTF3C6, GTPBP6, GUSB, GUSBP1, GUSBP11, GUSBP4, GYG1, GYS1, H1-0,
H1-10, H1-10-AS1, H1-4, H2AC12, H2AC15, H2AC20, H2AC21, H2AC25, H2AC7, H2AJ, H2AX, H2BC12, H2BC15, H2BC21, H2BC26, H2BC5, H2BC9, H3-3B, H3C10, H3C4, H3C6, H3C7, H4C16, H4C5, HABP4,
HACD1, HACE1, HACL1, HACL2, HAGH, HARS2, HASPIN, HAUS4, HAUS5, HCAR2, HCAR3, HCFC1R1, HCFC2, HCG4, HDAC6, HDAC8, HDDC2, HDGFL2, HDHD2, HDHD3, HDLBP, HEATR5B, HEATR6, HEBP2, HECTD2,
HECTD3, HELB, HELQ, HELZ2, HEMK1, HEMK2, HERC2P2, HERC2P3, HES1, HES2, HEXIM1, HEXIM2, HFE, HIBADH, HIC1, HIKESHI, HINT2, HINT3, HIP1, HIRIP3, HLA-E, HLA-H, HLTF, HMBS, HMGB1,
HMGB3, HMGCL, HMGN1, HMGN2, HMOX2, HMSD, HNMT, HNRNPA1L2, HNRNPA2B1, HNRNPH2, HNRNPK, HNRNPUL1, HOMER3, HOOK2, HOXB2, HPF1, HPS4, HPS5, HPSE, HROB, HSD11B1L, HSD17B1, HSD17B10, HSD17B11, HSDL2,
HSF4, HSPA1L, HSPA8, HSPB1, HSPB9, HSPBAP1, HSPBP1, HTATIP2, HTATSF1, HTRA2, HUS1, HYAL3, HYI, HYPK, IARS2, IBA57, ID1, ID3, IDH2, IDH3B, IDH3G, IDS, IER2, IER3, IER5L,
IFFO1, IFI27, IFI27L2, IFI35, IFI44L, IFI6, IFIT5, IFITM1, IFITM3, IFNLR1, IFT122, IFT172, IFT22, IFT27, IFT38, IFT43, IFT46, IFT52, IFT56, IFT57, IFT70B, IFT81, IFT88, IFTAP, IGFL3,
IGFLR1, IGHMBP2, IGIP, IGSF8, IKBKE, IKZF2, IL10RB, IL17RC, IL17RE, ILK, IMP4, IMPA2, IMPACT, ING1, ING2, ING3, ING4, ING5, INKA1, INO80E, INPP5K, INTS12, INTS15, INTS2, INTS3,
INTS4, INTU, IQCC, IQGAP3, IRAK1BP1, IRAK4, IRF2BP1, IRF3, IRGQ, IRX3, IRX4, IRX5, ISCA2, ISG15, ISG20, ISM1, ITFG2, ITGA4, ITGB3BP, ITPA, ITPRIPL2, IVD, JKAMP, JMJD8, JOSD1,
JOSD2, JPH2, JRKL, JTB, JUN, JUNB, KARS1, KAT14, KAT2A, KAT6B, KAT8, KATNIP, KAZALD1, KBTBD7, KCNAB2, KCNC4, KCNN4, KCTD11, KCTD13, KCTD2, KCTD21, KCTD7, KCTD8, KCTD9, KDELR1,
KDM4D, KDM8, KGD4, KIAA1549, KIAA1958, KICS2, KIF18A, KIF20A, KIF24, KIZ, KLC2, KLC3, KLHDC2, KLHL12, KLHL17, KLHL24, KLHL26, KLHL27, KLHL3, KLK5, KMT5C, KRABD4, KRCC1, KREMEN1, KRI1,
KRT10, KRT10-AS1, KRT14, KRT17, KRT18, KRT31, KRT5, KRT6A, KRT6B, KRT7, KRT8, KRTCAP2, L2HGDH, L3HYPDH, L3MBTL1, L3MBTL2, LACC1, LACTB, LACTB2, LAMB1, LAMTOR2, LAMTOR5, LANCL1, LARGE2, LARP6,
LARP7, LARS2, LAS1L, LCA5, LCMT2, LDAH, LDOC1, LEKR1, LENG1, LETMD1, LGALS1, LGALS3BP, LGALS7B, LGALS8-AS1, LGALSL, LGMN, LHPP, LHX1, LIAS, LIAT1, LIG1, LIMA1, LIMK1, LIMK2, LIN37,
LIN52, LINC00273, LINC00339, LINC00467, LINC00652, LINC00685, LINC01550, LINC02693, LIPA, LIPT1, LLGL2, LMAN2L, LMLN, LOC100128398, LOC100130705, LOC100130950, LOC100130987, LOC100134868, LOC100268168, LOC100270804, LOC100288069, LOC100288181, LOC100294362, LOC100379224, LOC100499484,
LOC100499489, LOC100505549, LOC100505622, LOC100505666, LOC100506083, LOC100506314, LOC100506469, LOC100506713, LOC100506801, LOC100507091, LOC100507373, LOC100507462, LOC100630918, LOC113230, LOC148413, LOC150776, LOC153684, LOC220729, LOC283299, LOC285074, LOC339803, LOC339874, LOC344967, LOC374443, LOC389247,
LOC389906, LOC391322, LOC439994, LOC441242, LOC554206, LOC554223, LOC641367, LOC642236, LOC642361, LOC642846, LOC645166, LOC645513, LOC652276, LOC728323, LOC728554, LOC728613, LOC728752, LOC729506, LOC81691, LOH12CR2, LPAR2, LPAR5, LPAR6, LPCAT4, LPIN2,
LRAT, LRATD1, LRFN3, LRP4, LRP5L, LRR1, LRRC37BP1, LRRC41, LRRC45, LRRC46, LRRC49, LRRC8E, LRRCC1, LRRIQ3, LRRK1, LRRN4, LRSAM1, LRWD1, LSM10, LSM11, LTB4R, LTB4R2, LTBP3, LTO1, LURAP1,
LXN, LY6K, LYAR, LYPD3, LYRM2, LYRM7, LYSET, LYSMD4, LZIC, LZTFL1, LZTR1, MAD1L1, MAGEE1, MAGEF1, MAGEH1, MAGOHB, MAML1, MAN1B1, MAN2B1, MAN2B2, MAN2C1, MAP1S, MAP2K5, MAP2K7, MAP3K10,
MAP3K6, MAP9, MAPDA, MAPK13, MAPK7, MAPK8IP3, MAPKAPK3, MARCHF9, MARVELD3, MAST2, MAT2A, MATCAP1, MAU2, MAVS, MBD3, MBD4, MBLAC1, MBTPS2, MCCC1, MCCD1, MCEE, MCM2, MCM5, MCM6, MCRIP1,
MCRIP2, MCRS1, MDC1, MDH1, MDH2, MDN1, MEAF6, MED11, MED12, MED16, MED18, MED23, MED24, MED25, MED29, MEGF8, MEIS1, MEN1, METRN, METTL14, METTL15, METTL16, METTL17, METTL21A, METTL25,
METTL26, METTL27, METTL2A, METTL9, MEX3D, MFAP1, MFAP5, MFF, MFGE8, MFSD1, MFSD8, MGAT4B, MGC72080, MGLL, MGMT, MGST1, MIA3, MIB2, MICAL1, MICAL2, MICOS13, MIEF2, MIEN1, MIF, MIGA2,
MINDY1, MINDY4, MIPEP, MIR1-2, MIR1182, MIR1229, MIR1237, MIR1238, MIR1248, MIR1256, MIR125A, MIR1277, MIR1282, MIR1286, MIR1291, MIR1292, MIR133A1, MIR148A, MIR1539, MIR155HG, MIR17, MIR181A2, MIR181B2, MIR183, MIR185,
MIR18A, MIR1908, MIR194-1, MIR1976, MIR19A, MIR19B1, MIR200A, MIR200B, MIR205HG, MIR20A, MIR21, MIR215, MIR22, MIR26B, MIR3124, MIR3136, MIR3143, MIR3146, MIR3155A, MIR3155B, MIR3180-4, MIR3180-5, MIR3193, MIR3198-1, MIR328,
MIR330, MIR3648-1, MIR3687-1, MIR3939, MIR3944, MIR424, MIR4269, MIR4284, MIR4288, MIR4312, MIR4315-1, MIR4315-2, MIR4323, MIR4449, MIR4458, MIR4474, MIR4516, MIR4517, MIR4519, MIR4521, MIR4530, MIR4536-1, MIR4646, MIR4653, MIR4657,
MIR4664, MIR4667, MIR4681, MIR4683, MIR4691, MIR4707, MIR4714, MIR4721, MIR4722, MIR4738, MIR4740, MIR4745, MIR4747, MIR4749, MIR4757, MIR4761, MIR4765, MIR4784, MIR504, MIR548G, MIR564, MIR567, MIR629, MIR637, MIR643,
MIR663A, MIR760, MIR762, MIR877, MIR92A1, MIR96, MIR99B, MIRLET7A1, MIRLET7A2, MIRLET7E, MIRLET7F1, MIRLET7G, MIS18A, MISP, MLH1, MLH3, MLKL, MLLT11, MLLT6, MLST8, MLYCD, MMAA, MMACHC, MMD, MMP14,
MMP2, MMUT, MNT, MOAP1, MOB2, MORF4L2, MORN4, MOSPD2, MPC1, MPG, MPHOSPH10, MPI, MPP1, MPPE1, MPST, MPV17, MPV17L2, MPZL2, MRE11, MRFAP1, MRGBP, MRI1, MRPL10, MRPL11, MRPL17,
MRPL21, MRPL28, MRPL34, MRPL38, MRPL4, MRPL43, MRPL45, MRPL45P2, MRPL46, MRPL47, MRPL50, MRPL53, MRPL54, MRPL9, MRPS11, MRPS12, MRPS15, MRPS17, MRPS18C, MRPS23, MRPS24, MRPS25, MRPS26, MRPS34, MRPS7
